Hsp90 protein binding
Homo sapiens, Harmonizome dataset GO Molecular Function Annotations 2023

Interacting selectively and non-covalently with Hsp90 proteins, any of a group of heat shock proteins around 90kDa in size. (Gene Ontology, GO_0051879)

Link: http://amigo.geneontology.org/amigo/term/GO:0051879
Set type: molecular function
Association: gene-molecular function associations from curated gene annotations
Measurement: association by literature curation

Genes (36):
AHR, AHSA1, BMAL1, CHORDC1, CSNK2A1, CYP1A1, CYP2E1, ERN1, FKBP6, GBP1, HDAC6, HDAC8, HIF1A, HSF1, KDR, MAPT, NOD2, NPAS2, NR3C1, PACRG, PPEF2, PPID, PPP5C, PTGES3, PTGES3L,
RPS3, SLC12A2, STIP1, STUB1, TELO2, TSC1, TSC2, TTC4, UNC45A, UNC45B, USP19
